PMC3208682__F1
Homo sapiens, Harmonizome dataset PFOCR Pathway Figure Associations 2024

Expression patterns of the TLR signaling pathway in CLL (Pathway Figure Optical Character Recognition, )

Study: PMC3208682
Link: https://pfocr.wikipathways.org/figures/PMC3208682__F1.html
Set type: pathway
Association: protein-pathway associations extracted from figures in published literature
Measurement: association by literature curation

Genes (37):
BTK, CD14, CD80, CHUK, ECSIT, FOS, IFNA1, IFNG, IKBKB, IL10, IL12A, IRAK1, IRAK2, IRAK4, IRF3, JUN, MAP2K3, MAP2K4, MAP2K7, MAP3K1, MAP3K7, MAP4K4, MYD88, NFKB1, NFKBIA,
RELA, RIPK2, SIGIRR, TAB1, TAB2, TBK1, TICAM1, TICAM2, TIRAP, TNF, TOLLIP, TRAF6
